# anchor cell

Organism: Caenorhabditis elegans
Source: Alliance of Genome Resources curated wild-type expression

anchor cell, induces vulva, part of hermaphrodite gonad.

Genes expressed here (85):
- aap-1 (SH2 domain-containing protein): (L3 larva Ce, expression assay) PMID:35192608
- aff-1 (Cell fusion protein aff-1): (Nematoda Life Stage, in situ reporter) PMID:17488621; (Nematoda Life Stage, in situ reporter) PMID:28283540
- age-1 (Phosphatidylinositol 3-kinase age-1): (L3 larva Ce, expression assay) PMID:35192608
- arx-2 (Actin-related protein 2): (Nematoda Life Stage, expression assay) PMID:30686527
- arx-7 (Actin-related protein 2/3 complex subunit 5): (Nematoda Life Stage, in situ reporter) PMID:30686527
- cacn-1 (Splicing factor Cactin): (L3 larva Ce, in situ reporter) PMID:20442418
- cct-7 (T-complex protein 1 subunit eta): (L3 larva Ce, in situ reporter) PMID:20442418
- cdc-37 (Hsp90 chaperone protein kinase-targeting subunit;putative Hsp90 co-chaperone cdc37): (L3 larva Ce, in situ reporter) PMID:20442418
- cdc-42 (Cell division control protein 42 homolog): (Nematoda Life Stage, in situ reporter) PMID:26765257
- cdh-3 (Cadherin-3): (Nematoda Life Stage, in situ reporter) PMID:12710959; (Nematoda Life Stage, in situ reporter) PMID:16198291; 1 more
- cdk-8 (Cyclin-dependent kinase 8): (Nematoda Life Stage, in situ reporter) PMID:26715664
- cdt-1 (CDT1 Geminin-binding domain-containing protein): (L2 larva Ce, expression assay) PMID:35192608; (L3 larva Ce, expression assay) PMID:35192608; 1 more
- cgef-1 (DH domain-containing protein): (Nematoda Life Stage, in situ reporter) PMID:19540360
- cki-1 (Cyclin-dependent kinase inhibitor 1): (Nematoda Life Stage, RNA in situ) PMID:26506306
- csk-1 (Serine-threonine/tyrosine-protein kinase catalytic domain-containing protein;Tyrosine-protein kinase csk-1): (Nematoda Life Stage, in situ reporter) PMID:19210548; (Nematoda Life Stage, in situ reporter) PMID:12527374
- cyd-1 (G1/S-specific cyclin-D): (Nematoda Life Stage, in situ reporter) PMID:26506306
- dab-1 (PID domain-containing protein): (Nematoda Life Stage, in situ reporter) PMID:14630941
- dmd-3 (Doublesex- and mab-3-related transcription factor dmd-3): (Nematoda Life Stage, in situ reporter) PMID:18550714
- dpy-22 (Mediator of RNA polymerase II transcription subunit 12): (Nematoda Life Stage, in situ reporter) PMID:12441291
- dre-1 (F-box domain-containing protein;F-box protein dre-1): (Nematoda Life Stage, in situ reporter) PMID:17336909
- ect-2 (Protein ECT2): (Nematoda Life Stage, in situ reporter) PMID:19540360
- egl-43 (Zinc finger protein egl-43): (Nematoda Life Stage, in situ reporter) PMID:17573066; (Nematoda Life Stage, expression assay) PMID:32203506
- ephx-1 (SH2 domain-containing protein): (Nematoda Life Stage, in situ reporter) PMID:19540360
- fos-1 (Transcription factor fos-1): (Nematoda Life Stage, in situ reporter) PMID:15960981
- gdi-1 (Rab GDP dissociation inhibitor): (Nematoda Life Stage, in situ reporter) PMID:26765257
- gpa-15 (Guanine nucleotide-binding protein alpha-15 subunit): (Nematoda Life Stage, in situ reporter) PMID:10192394
- guk-1 (guanylate kinase): (L3 larva Ce, in situ reporter) PMID:20442418
- hda-1 (Histone deacetylase 1): (Nematoda Life Stage, in situ reporter) PMID:23797102; (Nematoda Life Stage, in situ reporter) PMID:20442418
- him-4 (EGF-like domain-containing protein;Ig-like domain-containing protein): (Nematoda Life Stage, in situ reporter) PMID:11222143
- hlh-2 (Helix-loop-helix protein hlh-2): (Nematoda Life Stage, in situ reporter) PMID:21784067
- ina-1 (Integrin alpha ina-1): (Nematoda Life Stage, in situ reporter) PMID:19686680
- let-60 (Ras protein let-60): (Nematoda Life Stage, in situ reporter) PMID:9533963; (L3 larva Ce, expression assay) PMID:37692087
- let-7 (ncRNA): (L3 larva Ce, in situ reporter) PMID:16217741
- lin-26 (Transcription factor lin-26): (Nematoda Life Stage, immunohistochemistry) PMID:9671593
- lin-29 (C2H2-type domain-containing protein;Zinc finger transcription factor lin-29): (Nematoda Life Stage, immunohistochemistry) PMID:8756296; (Nematoda Life Stage, in situ reporter) PMID:27661254
- lin-3 (EGF-like domain-containing protein;Protein lin-3): (L3 larva Ce, expression assay) PMID:32439759; (L3 larva Ce, in situ reporter) PMID:32439759; 8 more
- lin-4 (ncRNA): (L4 larva Ce, in situ reporter) PMID:16217741; (L3 larva Ce, in situ reporter) PMID:16217741; 1 more
- lin-44 (Abnormal cell lineage protein 44): (Nematoda Life Stage, in situ reporter) PMID:15369677
- lit-1 (Serine/threonine kinase NLK): (L3 larva Ce, in situ reporter) PMID:20442418
- lnkn-1 (Protein linkin): (L3 larva Ce, in situ reporter) PMID:25437307; (L4 larva Ce, in situ reporter) PMID:25437307; 1 more
- mab-5 (Homeobox protein mab-5): (Nematoda Life Stage, in situ reporter) PMID:21177963
- madd-2 (E3 ubiquitin-protein ligase TRIM9): (Nematoda Life Stage, in situ reporter) PMID:25154398; (Nematoda Life Stage, in situ reporter) PMID:23201576; 1 more
- mcm-7 (DNA replication licensing factor MCM7): (L2 larva Ce, expression assay) PMID:35192608; (L3 larva Ce, expression assay) PMID:35192608
- mdt-28 (Coiled-coil domain-containing protein mdt-28): (Nematoda Life Stage, in situ reporter) PMID:20442418
- memo-1 (Protein MEMO1;Protein memo-1 homolog): (L4 larva Ce, in situ reporter) PMID:28085666
- mep-1 (MOG interacting and ectopic P-granules protein 1): (L3 larva Ce, in situ reporter) PMID:20442418
- mig-10 (Abnormal cell migration protein 10): (Nematoda Life Stage, in situ reporter) PMID:24553288; (Nematoda Life Stage, in situ reporter) PMID:25148942
- mir-237 (ncRNA): (L3 larva Ce, in situ reporter) PMID:16217741
- mir-84 (ncRNA): (L3 larva Ce, in situ reporter) PMID:16217741; (Nematoda Life Stage, in situ reporter) PMID:15766527; 1 more
- mom-2 (Protein mom-2): (Nematoda Life Stage, in situ reporter) PMID:15369677; (Nematoda Life Stage, expression assay) PMID:29348144
- nhr-25 (Nuclear hormone receptor family member nhr-25): (Nematoda Life Stage, in situ reporter) PMID:24348269
- nhr-67 (Nuclear hormone receptor family member nhr-67): (Nematoda Life Stage, in situ reporter) PMID:21718694; (Nematoda Life Stage, in situ reporter) PMID:17465684; 1 more
- pat-3 (Integrin beta pat-3): (Nematoda Life Stage, in situ reporter) PMID:19686680
- phaf-1 (PHAF1 protein T01G9.2): (L3 larva Ce, in situ reporter) PMID:38869949
- pitr-1 (Phosphate transporter): (Nematoda Life Stage, in situ reporter) PMID:20442418
- pix-1 (SH3 domain-containing protein): (Nematoda Life Stage, in situ reporter) PMID:19540360
- puf-9 (PUM-HD domain-containing protein): (Nematoda Life Stage, in situ reporter) PMID:17412319
- rap-1 (Ras-related protein Rap-1): (Nematoda Life Stage, expression assay) PMID:30257933
- rbr-2 (Lysine-specific demethylase rbr-2): (Nematoda Life Stage, in situ reporter) PMID:27578789
- riok-1 (Serine/threonine-protein kinase RIO1): (Nematoda Life Stage, in situ reporter) PMID:24929033
- sec-5 (Exocyst complex component 2): (Nematoda Life Stage, expression assay) PMID:29161591
- sex-1 (Steroid hormone receptor family member cnr14): (Nematoda Life Stage, in situ reporter) PMID:30404043
- smf-1 (NRAMP-like transporter smf-1): (Nematoda Life Stage, in situ reporter) PMID:19924247
- smo-1 (Small ubiquitin-related modifier): (Nematoda Life Stage, in situ reporter) PMID:15466489
- snap-29 (Soluble NSF attachment protein 29): (Nematoda Life Stage, in situ reporter) PMID:29161591
- sra-9 (Serpentine receptor class alpha-9): (L3 larva Ce, expression assay) PMID:32439759; (L2 larva Ce, expression assay) PMID:32439759
- src-1 (Tyrosine protein-kinase src-1): (Nematoda Life Stage, in situ reporter) PMID:12527374
- tag-52 (Putative protein tag-52): (Nematoda Life Stage, in situ reporter) PMID:19540360
- tag-77 (FYVE, RhoGEF and PH domain-containing protein tag-77): (Nematoda Life Stage, in situ reporter) PMID:19540360
- tat-3 (Phospholipid-transporting ATPase): (Nematoda Life Stage, in situ reporter) PMID:18072588; (L3 larval stage, in situ reporter) PMID:18831765
- toca-1 (Transducer of Cdc42-dependent actin assembly protein 1 homolog): (Nematoda Life Stage, expression assay) PMID:28787593
- trd-1 (Tetratricopeptide repeat-containing protein trd-1): (L3 larva Ce, in situ reporter) PMID:20442418; (Nematoda Life Stage, in situ reporter) PMID:25493563
- unc-40 (Netrin receptor unc-40): (Nematoda Life Stage, in situ reporter) PMID:32439759
- unc-44 (AO66 ankyrin;Ankyrin-2;Trans-sialidase;UNC-44;ZU5 domain-containing protein): (L3 larva Ce, expression assay) PMID:28087624
- unc-60 (Actin-depolymerizing factor 2): (Nematoda Life Stage, in situ reporter) PMID:24662568
- unc-73 (CRAL-TRIO domain-containing protein;DH domain-containing protein;Rho guanine nucleotide exchange factor 26;Triple functional domain protein): (Nematoda Life Stage, in situ reporter) PMID:19540360
- unc-9 (Innexin;Innexin unc-9): (Nematoda Life Stage, in situ reporter) PMID:19621339
- vab-10 (Calponin-homology (CH) domain-containing protein;GAR domain-containing protein;Microtubule-actin cross-linking factor 1;Nesprin-1;Spectrin beta chain): (Nematoda Life Stage, expression assay) PMID:25443298
- vab-23 (C4H2-type domain-containing protein): (Nematoda Life Stage, in situ reporter) PMID:21989912
- vrk-1 (Serine/threonine-protein kinase VRK1): (Nematoda Life Stage, in situ reporter) PMID:26827901
- wsp-1 (CRIB domain-containing protein): (Nematoda Life Stage, expression assay) PMID:30348801; (Nematoda Life Stage, in situ reporter) PMID:26765257
- wve-1 (WH2 domain-containing protein;Wiskott-Aldrich syndrome protein family member): (Nematoda Life Stage, expression assay) PMID:30348801
- zmp-1 (Matrix metalloproteinase-A): (Nematoda Life Stage, in situ reporter) PMID:11060231; (Nematoda Life Stage, in situ reporter) PMID:12710959; 1 more
- zmp-3 (Matrix metalloproteinase-C): (Nematoda Life Stage, in situ reporter) PMID:30686527
- zmp-6 (Peptidase metallopeptidase domain-containing protein): (Nematoda Life Stage, in situ reporter) PMID:30686527

Identifier: WBbt:0004522
Parent terms: is a hermaphrodite somatic gonadal cell
